GO term: positive regulation of hypoxia-inducible factor-1alpha signaling pathway
Species: Macaca mulatta
Database: Gene Ontology annotations
Description: Any process that activates or increases the frequency, rate or extent of hypoxia-inducible factor-1alpha signaling pathway.
Identifier: GO:1902073
Synonyms: activation of HIF1alpha pathway; activation of hypoxia-inducible factor-1alpha signalling pathway; positive regulation of HIF1alpha pathway; positive regulation of hypoxia-inducible factor-1alpha signalling pathway; up regulation of HIF1alpha pathway; up regulation of hypoxia-inducible factor-1alpha signaling pathway
Parent terms: is a regulation of hypoxia-inducible factor-1alpha signaling pathway; is a positive regulation of intracellular signal transduction
Regulates: positively regulates hypoxia-inducible factor-1alpha signaling pathway
Aspect: biological process
Evidence codes: IBA biological aspect of ancestor; IEA electronic annotation

Genes annotated directly (2):
- RWDD3 (RWD domain containing 3): involved in, IEA
- TLCD4 (TLC domain containing 4): involved in, IBA; IEA
